Organism: Caenorhabditis elegans
Source: WormEnrichr library Coexpression Predicted GO Biological Process 2018
Set type: genes predicted for the term from their co-expression with genes already linked to it

Genes (105):
ags-3, alg-2, arf-1, asm-1, atg-2, atg-4.1, bra-1, C31H2.4, C33G3.4, C56E6.2, ceh-13, ceh-20, ceh-27, ceh-30, ceh-32, ceh-36, ceh-37, cfz-2, cht-1, cnd-1, copz-1, cpt-6, cst-1, cwn-2, dct-1,
dhhc-1, dpy-27, dsh-1, dve-1, ebax-1, efn-4, elt-7, epc-1, epg-2, epg-7, epg-9, ergi-1, ergi-3, eya-1, F14B4.1, F33H2.3, F47G4.4, F54E7.9, F59B2.3, fkb-1, flwr-1, fox-1, gadr-3, gbh-1, gei-4,
gldi-4, goa-1, his-72, hlh-14, hlh-2, hmg-1.2, hrpa-2, kal-1, ldb-1, let-19, lgg-1, lgg-2, lin-66, lsy-2, mab-20, mdt-18, mec-8, mig-2, mls-2, mps-2, nono-1, nsy-4, pbrm-1, pha-4, pix-1,
plr-1, ppt-1, pros-1, psa-3, R04A9.7, R04B3.2, R07B7.10, rab-14, rabr-1, sax-3, sdn-1, sex-1, sfrp-1, snx-17, sorf-1, sucl-1, swan-1, sym-2, tbx-2, tsp-21, ubc-3, ugt-23, unc-130, unc-37, unc-62,
vab-23, vang-1, Y105E8B.9, Y41E3.8, ztf-11

Gene list: circulatory system development (GO:0072359)
